RNA5SP103 (Homo sapiens): relations recorded in curated interaction databases

RNA5SP103 interacts with RIGI (BioGRID) [PMID 32513696].